# ablepharon macrostomia syndrome

Organism: Rattus norvegicus
Source: Rat Genome Database disease ontology annotations
Evidence codes: ISO sequence orthology

A syndrome characterized by ablepharon, macrostomia, abnormal external ears, syndactyly of the hands and feet, dry and coarse skin or redundant folds of skin, absent or sparse hair, genital malformations and developmental delay and that has material basis in heterozygous mutation in the TWIST2 gene on chromosome 2q37.

Genes annotated directly (1):
- Twist2 (twist family bHLH transcription factor 2): ISO from CTD; ISO from OMIM; ISO from ClinVar PMID:20691403

Identifier: DOID:0060550
Synonyms: AMS
Parent terms: is a autosomal dominant disease; is a syndrome; is a Multiple Abnormalities; is a Macrostomia; is a Eye Abnormalities
